Organism: Homo sapiens
Source: MSigDB 2026.2.Hs, GO biological process

Members (59):
- H4C9 (H4 clustered histone 9)
- PRMT1 (protein arginine methyltransferase 1)
- MYB (MYB proto-oncogene, transcription factor)
- MAF (MAF bZIP transcription factor)
- ZNF385A (zinc finger protein 385A)
- RCOR1 (REST corepressor 1)
- ZFPM1 (zinc finger protein, FOG family member 1)
- KIT (KIT proto-oncogene, receptor tyrosine kinase)
- IL11RA (interleukin 11 receptor subunit alpha)
- ZNF16 (zinc finger protein 16)
- SCIN (scinderin)
- H4C11 (H4 clustered histone 11)
- IL6ST (interleukin 6 cytokine family signal transducer)
- CIB1 (calcium and integrin binding 1)
- MED1 (mediator complex subunit 1)
- H4C6 (H4 clustered histone 6)
- MXRA7 (matrix remodeling associated 7)
- EIF6 (eukaryotic translation initiation factor 6)
- CDKN2B (cyclin dependent kinase inhibitor 2B)
- H4C1 (H4 clustered histone 1)
- FAXDC2 (fatty acid hydroxylase domain containing 2)
- RAB7B (RAB7B, member RAS oncogene family)
- HMGB2 (high mobility group box 2)
- H4C8 (H4 clustered histone 8)
- TESC (tescalcin)
- H4C3 (H4 clustered histone 3)
- KDM1A (lysine demethylase 1A)
- H4C15 (H4 clustered histone 15)
- PITHD1 (PITH domain containing 1)
- H4C13 (H4 clustered histone 13)
- RBM15 (RNA binding motif protein 15)
- MPIG6B (megakaryocyte and platelet inhibitory receptor G6b)
- IL11 (interleukin 11)
- H4C4 (H4 clustered histone 4)
- L3MBTL1 (L3MBTL histone methyl-lysine binding protein 1)
- GP5 (glycoprotein V platelet)
- FLNA (filamin A)
- GP1BB (glycoprotein Ib platelet subunit beta)
- MEF2C (myocyte enhancer factor 2C)
- H4C12 (H4 clustered histone 12)
- BLVRB (biliverdin reductase B)
- GP1BA (glycoprotein Ib platelet subunit alpha)
- PIP4K2A (phosphatidylinositol-5-phosphate 4-kinase type 2 alpha)
- GATA1 (GATA binding protein 1)
- VPS33B (VPS33B late endosome and lysosome associated)
- MIR486-1 (microRNA 486-1)
- GP9 (glycoprotein IX platelet)
- H4C5 (H4 clustered histone 5)
- PRMT6 (protein arginine methyltransferase 6)
- SH2B3 (SH2B adaptor protein 3)
- CNOT4 (CCR4-NOT transcription complex subunit 4)
- THPO (thrombopoietin)
- H4C16 (H4 histone 16)
- PF4 (platelet factor 4)
- TAL1 (TAL bHLH transcription factor 1, erythroid differentiation factor)
- H4C14 (H4 clustered histone 14)
- UBA5 (ubiquitin like modifier activating enzyme 5)
- MTURN (maturin, neural progenitor differentiation regulator homolog)
- H4C2 (H4 clustered histone 2)

Gene list: GOBP_MEGAKARYOCYTE_DIFFERENTIATION
megakaryocyte differentiation
Exact source: GO:0030219
